# lymphocyte migration into lymph node

Organism: Gallus gallus
Source: Gene Ontology annotations
Aspect: biological process
Evidence codes: IEA electronic annotation

The movement of a lymphocyte within the lymphatic system into a lymph node, and its subsequent positioning within defined functional compartments such as sites of cell activation by antigen.

Genes annotated directly (2):
- FUT4 (fucosyltransferase 4): involved in, IEA
- WNK1 (WNK lysine deficient protein kinase 1): involved in, IEA

Identifier: GO:0097022
Synonyms: lymphocyte homing
Parent terms: is a lymphocyte migration into lymphoid organs
